# multiple endocrine neoplasia type 4

Organism: Homo sapiens
Source: GenCC gene-disease validity submissions

Genes (1):
- CDKN1B (cyclin dependent kinase inhibitor 1B): moderate (autosomal dominant, Ambry Genetics); definitive (autosomal dominant, ClinGen) PMID:8646779 PMID:17030811; strong (autosomal dominant, Labcorp Genetics (formerly Invitae)) PMID:17030811 PMID:24819502; supportive (autosomal dominant, Orphanet) PMID:25416039

Identifier: MONDO:0012552
